abnormal brown fat cell size
Mus musculus (genes given as human orthologs), Harmonizome dataset MPO Gene-Phenotype Associations

anomaly in the size of fat cells from the thermogenic form of adipose tissue (Mammalian Phenotype Ontology, MP_0009135)

Link: http://www.informatics.jax.org/searches/Phat.cgi?id=MP:0009135
Set type: phenotype
Association: gene-phenotype associations from phenotyping studies of knockout mice
Measurement: association by various assays depending on phenotype

Genes (7):
- CNOT3 (CCR4-NOT transcription complex subunit 3)
- CRHR2 (corticotropin releasing hormone receptor 2)
- NCOA3 (nuclear receptor coactivator 3)
- PCK1 (phosphoenolpyruvate carboxykinase 1)
- PPARG (peroxisome proliferator activated receptor gamma)
- SERTAD2 (SERTA domain containing 2)
- SRA1 (steroid receptor RNA activator 1)
